Phenotype: abolished galactose-specific flocculation during vegetative growth
Species: Schizosaccharomyces pombe
Database: PomBase single-locus phenotype annotations
Description: A cell adhesion phenotype observed in the vegetative growth phase of the life cycle in which galactose-specific flocculation does not occur. Galactose-specific flocculation is the non-sexual aggregation of cells, mediated via the binding of cell wall proteins on one cell to galactose residues on the other.
Identifier: FYPO:0003318
Synonyms: abolished cell-cell adhesion involved in galactose-specific flocculation during vegetative growth; galactose-specific flocculation abolished during vegetative growth
Parent terms: is a abnormal cell adhesion during vegetative growth; is a abolished galactose-specific flocculation

Genes whose perturbation gives this phenotype (4):
- mbx2 (MADS-box transcription factor): mbx2delta (deletion, cell growth assay) PMID:23236291
- adn2 (transcription factor): adn2delta (deletion, cell growth assay) PMID:23236291
- adn3 (transcription factor Adn3): adn3delta (deletion, cell growth assay) PMID:23236291
- gms1 (Golgi UDP-galactose transmembrane transporter Gms1): gms1delta (deletion, Other) PMID:9125114
